GO term: regulation of synaptic vesicle clustering
Species: Rattus norvegicus
Database: Gene Ontology annotations
Description: Any process that modulates the frequency, rate or extent of synaptic vesicle clustering.
Identifier: GO:2000807
Parent terms: is a regulation of localization
Regulates: regulates synaptic vesicle clustering
Child terms with annotated genes: negative regulation of synaptic vesicle clustering (1); positive regulation of synaptic vesicle clustering (8)
Aspect: biological process
Evidence codes: ISO sequence orthology

Genes annotated directly (1):
- Pcdh17 (protocadherin 17): acts upstream of or within, ISO

Further genes annotated to more specific terms (9):
Bcl2l1 Cdh2 Magi2 Nlgn1 Nlgn2 Nlgn3 Picalm Pten Snap91
